increased compact bone thickness
Mus musculus, Mouse Genome Informatics, Mammalian Phenotype annotations of single-gene genotypes

thicker than normal superficial layer of compact bone

Identifier: MP:0004148
Synonyms: increased cortical bone thickness
Parent terms: is a abnormal compact bone thickness
Child terms with annotated genes: increased femur compact bone thickness (7)

Genes whose perturbation gives this phenotype (37):
- Adipoq (adiponectin, C1Q and collagen domain containing): Adipoq<tm1Ish>/Adipoq<tm1Ish> PMID:23684624
- Ano5 (anoctamin 5): Ano5<em1Huyi>/Ano5<em1Huyi> PMID:30712070; Ano5<em2Huyi>/Ano5<em2Huyi> PMID:34841576
- Apoe (apolipoprotein E): Apoe<tm1Unc>/Apoe<tm1Unc> PMID:15647822
- Ccn3 (cellular communication network factor 3): Ccn3<tm1.1Ecan>/Ccn3<tm1.1Ecan> PMID:19934377
- Clec2d (C-type lectin domain family 2, member d): Clec2d<tm1.1Mgil>/Clec2d<tm1.1Mgil> PMID:18782774
- Col2a1 (collagen, type II, alpha 1): Col2a1<Lpk>/Col2a1<+> PMID:22028304
- Cxxc5 (CXXC finger 5): Cxxc5<tm1Kych>/Cxxc5<tm1Kych> PMID:25633194
- Dmd (dystrophin, muscular dystrophy): Dmd<em1Wehi>/Y PMID:38602028
- Fgfr3 (fibroblast growth factor receptor 3): Fgfr3<tm3.1Llm>/Fgfr3<+> PMID:37345656
- Frzb (frizzled-related protein): Frzb<tm1.1Fplu>/Frzb<tm1.1Fplu> PMID:18050203
- Gsk3b (glycogen synthase kinase 3 beta): Gsk3b<tm1Jrw>/Gsk3b<+> PMID:17786208
- Gsn (gelsolin): Gsn<tm1Djk>/Gsn<tm1Djk> PMID:10684249
- Gt(ROSA)26Sor (gene trap ROSA 26, Philippe Soriano): Gt(ROSA)26Sor<tm1(tetO-RNAi:Hivep3)Glm>/Gt(ROSA)26Sor<+> PMID:23945236; Gt(ROSA)26Sor<tm1.2(CAG-PLS3,-GFP)Bwir>/Gt(ROSA)26Sor<+> PMID:30204862
- Gulp1 (GULP, engulfment adaptor PTB domain containing 1): Gulp1<tm1.2Kimj>/Gulp1<tm1.2Kimj> PMID:36870066
- Hivep3 (human immunodeficiency virus type I enhancer binding protein 3): Hivep3<tm2Glm>/Hivep3<tm2Glm> PMID:23945236; Hivep3<tm1Glm>/Hivep3<+> PMID:23945236; Hivep3<tm1Glm>/Hivep3<tm2Glm> PMID:23945236; 1 more
- Hspg2 (perlecan (heparan sulfate proteoglycan 2)): Hspg2<tm1Ref>/Hspg2<tm1Ref> PMID:10579729
- Igf2 (insulin-like growth factor 2): Igf2<tm1Snha>/Igf2<+> PMID:21148188
- Itgb3 (integrin beta 3): Itgb3<tm1Hyn>/Itgb3<tm1Hyn> PMID:10683372
- Lrrk1 (leucine-rich repeat kinase 1): Lrrk1<tm1.1Smo>/Lrrk1<tm1.1Smo> PMID:23526378
- Mstn (myostatin): Mstn<tm1Sjl>/Mstn<tm1Sjl> PMID:12704695
- Nos3 (nitric oxide synthase 3, endothelial cell): Nos3<tm1Unc>/Nos3<tm1Unc> PMID:16763060
- Notum (notum palmitoleoyl-protein carboxylesterase): Notum<Gt(OST172035)Lex>/Notum<Gt(OST172035)Lex> PMID:30622831; Notum<Gt(OST172035)Lex>/Notum<+> PMID:30622831
- Npffr2 (neuropeptide FF receptor 2): Npffr2<tm1.1Hhzg>/Npffr2<tm1.1Hhzg> PMID:30413707
- Pcolce (procollagen C-endopeptidase enhancer protein): Pcolce<tm1Dgr>/Pcolce<tm1Dgr> PMID:16354695
- Pgr (progesterone receptor): Pgr<tm1Bwo>/Pgr<tm1Bwo> PMID:18276762
- Pth (parathyroid hormone): Pth<tm1Dgo>/Pth<tm1Dgo> PMID:11994406
- Pthlh (parathyroid hormone-like peptide): Pthlh<tm1Hmk>/Pthlh<tm1Hmk> PMID:11994406
- Rab33b (RAB33B, member RAS oncogene family): Rab33b<em1Rmr>/Rab33b<em1Rmr> PMID:37359363
- Sh3bp2 (SH3-domain binding protein 2): Sh3bp2<tm1c(KOMP)Wtsi>/Sh3bp2<tm1c(KOMP)Wtsi> PMID:28287403
- Smurf1 (SMAD specific E3 ubiquitin protein ligase 1): Smurf1<tm1Yez>/Smurf1<tm1Yez> PMID:15820682
- Sost (sclerostin): Sost<tm1Dgen>/Sost<tm1Dgen> PMID:19594304; Sost<tm1(KOMP)Vlcg>/Sost<tm1(KOMP)Vlcg> PMID:20952383; Sost<tm1(KOMP)Vlcg>/Sost<tm1(KOMP)Vlcg> PMID:23918385; 1 more
- Stat1 (signal transducer and activator of transcription 1): Stat1<tm1Rds>/Stat1<tm1Rds> PMID:12923053
- Thbs2 (thrombospondin 2): Thbs2<tm1Bst>/Thbs2<tm1Bst> PMID:9442117
- Thra (thyroid hormone receptor alpha): Thra<tm1Syc>/Thra<+> PMID:24914936
- Thrb (thyroid hormone receptor beta): Thrb<tm1Olc>/Thrb<tm1Olc> PMID:17327419
- Vcp (valosin containing protein): Vcp<tm1Itl>/Vcp<+> PMID:20957154
- Zfp467 (zinc finger protein 467): Zfp467<tm1.1(KOMP)Vlcg>/Zfp467<tm1.1(KOMP)Vlcg> PMID:33359894

Further genes annotated to more specific terms (5):
Lrp4, Ezh2, Ager, Spon1, Mir188
